Prolidase Deficiency (PD)
Homo sapiens, PathWhiz, Enrichment Map gene sets

Identifier: PW000083

Genes (20):
ALDH4A1, ARG1, ASL, ASS1, CKB, CPS1, DAO, EPRS1, GAMT, GATM, GLUD1, GOT1, NOS1, OAT, OTC, P4HA3, PRODH, PYCR2, RARS2, SLC25A15
